Organism: Danio rerio
Source: Alliance of Genome Resources curated wild-type expression
Aspect: zebrafish anatomy

Genes expressed here (1):
- wnt1 (wingless-type MMTV integration site family, member 1): (Pharyngula:Prim-5, RNA in situ) PMID:15659486

Structure: roof plate rhombomere 4
Roof plate that is part of rhombomere 4.
Identifier: ZFA:0001034
Parent terms: is a anatomical entity; is a portion of tissue; part of rhombomere 4; part of roof plate rhombomere region
